Type 2 Diabetes Mellitus 5
Homo sapiens, Rat Genome Database disease ontology annotations

Identifier: DOID:9005905
Synonyms: NIDDM5; noninsulin-dependent diabetes mellitus 5; T2D5; TBC1D4-RELATED CONDITION; type 2 diabetes 5
Parent terms: is a type 2 diabetes mellitus
Evidence codes: IAGP association of genotype and phenotype

Genes annotated directly (1):
- TBC1D4 (TBC1 domain family member 4): IAGP from OMIM; IAGP from ClinVar PMID:25741868
